very-low-density lipoprotein particle receptor binding
Rattus norvegicus, Gene Ontology annotations

Binding to a very-low-density lipoprotein receptor.

Identifier: GO:0070326
Synonyms: very-low-density lipoprotein receptor binding; VLDL receptor binding; VLDLR binding
Parent terms: is a lipoprotein particle receptor binding
Aspect: molecular function
Evidence codes: IBA biological aspect of ancestor; IEA electronic annotation; ISO sequence orthology

Genes annotated directly (4):
- Apoe (apolipoprotein E): enables, ISO
- Lrpap1 (LDL receptor related protein associated protein 1): enables, IBA; IEA; ISO
- Pcsk9 (proprotein convertase subtilisin/kexin type 9): enables, IEA; ISO
- Reln (reelin): enables, ISO
